THAP5 (THAP domain containing 5)
Homo sapiens, ChEA3 tissue library, urinary

Content: genes co-expressed with the factor in samples of this tissue

Co-expressed genes (300):
GTPBP10, MTPAP, ZNF639, ZNF620, QTRT2, TRIM59, C17orf75, TMEM68, ZNF714, DNAJC24, LRRC58, ZNF557, NUP42, RBM28, ZBTB8A, YIPF6, ESCO1, TRAPPC2, RPP14, ZNF431, ZNF829, CEP97, TMEM170A, GNAI3, THAP6,
METTL2B, LINC02210, SCO1, ZNF713, MED28, NOL9, SMU1, AGBL3, ZNF382, HAUS3, ZNF766, TMEM67, BMPR1A, TYW5, ZBTB25, ZNF70, AGO3, P2RX5-TAX1BP3, DNAJC5B, TMEM192, ATG12, ZNF445, PRR27, GOSR1, FCAR,
TCEANC2, LRIG2, NKAP, STKLD1, WDR73, GEMIN6, ATP6V0A2, HSCB, CPSF2, SCAI, SETDB2, RPS6P20, TEFM, NME6, DMC1, AP006285.1, AP006285.2, NSRP1, MORN3, RPL7L1, GMEB1, GTF2IP11, BEND2, TRIM73, UBXN2A,
TOR1AIP2, CA5A, FAM177A1, TRMT10B, AMD1P4, DZANK1, RSPH10B2, CEP57L1, RP11-1016B18.1, SLC35E3, SLC33A1, ZNF383, SNRPD1, TSLIG1, ART3, ZNF24, BCAS4, PSPN, TRUB2, TLCD2, RP11-444E17.6, CA6, PLA2G2C, MPLKIP, CRX,
PTGES3L, CENPK, AL360294.1, IL40, RP5-859M6.1, PMCHL1, EXOSC6, PRXL2C, TM2D1, AC111200.2, GABPB2, XPNPEP3, RP13-130D24.1, ZNF397, MTBP, NT5DC3, ZNF230, GFI1B, ETF1P2, GPR12, RP11-229P13.2, IZUMO2, HAMP, TUBD1, C12orf43,
C9orf85, DTD2, SPRYD4, ANKLE2, MDM4, ZBTB8B, ADGRD2, MRPS23, FAM227A, STMND1, AC010287.1, SPATA21, SPATA31C1, ZNF90P3, WDR12, FERRY3, TCEANC, SLC60A2, COX18, EIF3EP2, FAM221A, CEP19, TSPAN31, SLC19A4P, RAD51D,
IZUMO1, RP11-266I3.1, SAR1B, PCBD2, LSM8, METTL16, YIPF4, OPA3, ZNF599, LYRM7, AC105339.1, MPV17L, DUSP28, MPIG6B, MTND4P30, AKR1D1, TNFRSF9, TAS2R4, FBXL20, AC009967.3, YWHAQP5, RP11-1348G14.1, ARHGAP42P5, ZNF674, ORAI2,
PAAF1, PDE12, ORC6, GCNA, IRGQ, MITD1, PSMD9, TSPAN10, TRPC5, ZNF570, VENTXP4, SLC36A3, RP11-333E13.4, PDILT, NUP43, MTO1, ZNF8, SLC5A5, ZNF271P, ZC3H14, ZNF329, ZNF483, DNAL1, DAND5, CYRIB,
ZNHIT3, IDO2, DFFA, TRIM72, TSLIG3C, HMGB1P8, CFAP300, FLJ42102, MED17, AP1M1, ASB18, CTRC, RP11-648O15.1, MATR3, RP11-77H9.1, EIF4E, PEX26, CHST12, DRAXIN, LRRC36, NRDE2, DNAAF6, ZNF789, FAAP24, CEP76,
GPALPP1, ZNF7, AC016712.1, AC005176.2, AC074019.2, RP11-286N22.8, ZNF891, RP11-820K3.3, DNAJC7, KRT8P29, GATD1, UTP11, GTF2H2, UBE2Q2P2, HIF1AN, FBXO48, ZNF419, RP11-345J4.5, RP11-58A11.2, MTND1P10, DNAAF1, RPS6KA5, MRPL48, PSMG4, RP11-270M14.1,
ZNF793, AL354828.1, LAT2, FBXO43, LRRD1, CYB561A3, MTND2P12, ZNF843, DFFB, LETM2, SCAND2P, RP11-34P1.1, ZNF136, FCF1, CRCP, TERB1, C5AR2, UBE2V2, GPN2, UQCRHL, ZNF169, HMGB1P39, IL12RB1, SPP2, FUT2BP,
ZCCHC8, RP11-570L14.1, NCBP3, RP11-9E13.4, DEPDC4, RSPH3, NUP210L, MRPS17P1, SLC13A5, SWSAP1, ZNF716, A1BG, KCNJ14, EFCAB11, CEP41, SGO2, BRDT, TAF8, EMC3-AS1, TMEM239, FCRL2, PRAM1, PLCXD1, IARS2P1, TM2D3
